Muscle cell projection
Homo sapiens, Enrichr library Jensen COMPARTMENTS

Set type: proteins located in a subcellular compartment
Resource: http://compartments.jensenlab.org/

Genes (19):
TTR ADAMTSL1 ACHE GHRL AGRN AQR DCC CADPS IGFBP3 ALB GRB2 RAB2A MAPK14 TRAT1 CFL1 PKD1P1 ADAMTS13 CDH17 SNAI1
